# cellular response to pulsatile fluid shear stress

Organism: Drosophila melanogaster
Source: Gene Ontology annotations
Aspect: biological process
Evidence codes: IDA direct assay

Any response to pulsatile fluid shear stress that occurs at the level of a cell.

Genes annotated directly (1):
- TrpA1 (Transient receptor potential cation channel A1): involved in, IDA PMID:37224252

Identifier: GO:0097703
Parent terms: is a cellular response to fluid shear stress; is a response to pulsatile fluid shear stress
